Organism: Dictyostelium discoideum
Source: Gene Ontology annotations
Aspect: molecular function
Evidence codes: IBA biological aspect of ancestor; IDA direct assay; IEA electronic annotation; ISS sequence or structural similarity

Genes annotated directly (7):
- sdhC (complex II, cytochrome b560 subunit): enables, ISS
- noxB (flavocytochrome b large subunit): enables, ISS PMID:15950752
- poxA: enables, IDA PMID:29242189; IEA
- noxA (flavocytochrome b large subunit): enables, ISS PMID:15950752
- DDB_G0273789 (Dyp-type peroxidase family protein): enables, IDA PMID:34200865; IEA; IBA
- noxC (flavocytochrome b large subunit): enables, ISS PMID:15950752
- DDB_G0273083 (Dyp-type peroxidase family protein): enables, IDA PMID:34200865; IEA; IBA

Genes annotated directly: enables, IEA (30):
cox1/2, cybA, cyc1, CYP51, CYP513A1, CYP513A3, CYP513B1, CYP513C1, CYP513D1, CYP513E1, CYP513F1, CYP514A1, CYP514A2, CYP514A4, CYP519A1, CYP519C1, CYP520A1, CYP520B1, CYP524A1, CYP525A1, CYP556A1, cytC, DDB_G0269908, DDB_G0273105, DDB_G0273837,
DDB_G0278567, DDB_G0281603, DDB_G0294553, fhbA, fhbB

Genes annotated directly: enables, IEA; IBA (33):
DDB_G0270752, CYP508A3-2, CYP508B1, CYP508A2-2, CYP508A4, cyb5B, CYP508A1-1, CYP521A1, tdo, CYP518A1, CYP519E1, CYP516B1, catA, CYP555A1, CYP518B1, CYP519D1, CYP522A1, CYP517A2, CYP519B1, CYP516A1, CYP508A3-1, CYP515B1, CYP517A4, catB, CYP508A1-2,
cyb5A, DDB_G0280747, CYP508D1, CYP517A1, CYP508C1, CYP554A1, CYP508A2-1, CYP515A1

Genes annotated directly: enables, IBA (7):
cyb5C, DDB_G0269488, DDB_G0275147, DDB_G0275647, DDB_G0278893, DDB_G0290697, sdhD

GO term: heme binding
Binding to a heme, a compound composed of iron complexed in a porphyrin (tetrapyrrole) ring.
Identifier: GO:0020037
Synonyms: haem binding
Parent terms: is a tetrapyrrole binding
